actin filament organization
Macaca mulatta, Gene Ontology annotations

A process that is carried out at the cellular level which results in the assembly, arrangement of constituent parts, or disassembly of cytoskeletal structures comprising actin filaments. Includes processes that control the spatial distribution of actin filaments, such as organizing filaments into meshworks, bundles, or other structures, as by cross-linking.

Identifier: GO:0007015
Synonyms: actin filament organisation
Parent terms: is a supramolecular fiber organization; part of actin cytoskeleton organization
Child terms with annotated genes: actin polymerization or depolymerization (42); skeletal muscle thin filament assembly (4); actin nucleation (25); actin filament network formation (11); actin crosslink formation (13); actin filament bundle organization (53); cardiac muscle thin filament assembly (2); actin filament branching (1); actomyosin contractile ring assembly actin filament organization (4)
Aspect: biological process
Evidence codes: IBA biological aspect of ancestor; IEA electronic annotation

Genes annotated directly: involved in, IBA (76):
RAC1, CAP1, CORO1C, RHOG, CORO2B, RND2, SHROOM4, MYO1G, ELMO3, TMOD3, MYO15A, RHOQ, CNN1, RHOH, RHOBTB2, TMOD2, FHOD3, LMOD1, RHOJ, SHROOM2, MYO1C, ARHGAP36, RAC3, RHOU, HIP1R,
CORO2A, SHROOM3, MYO5C, CORO1B, MYO5B, H9H3N9, TPM4, ARHGAP6, RHOV, HIP1, CNN3, ACTC1, A0A5F8A3D7, MYO6, MYO1E, TMOD4, CORO6, MYO1D, MYO1H, TAGLN2, TRPV3, ELMO1, TPM1, CAP2, LMOD2,
RHOBTB1, SH3KBP1, MYO5A, PPP1R9A, MYO19, TPM3, MARCKS, CORO1A, TMOD1, MARCKSL1, SAMD14, TAGLN3, MYO1A, FHOD1, XIRP2, MNMIP1, ELMO2, TPM2, CNN2, LMOD3, MYO7B, PPP1R9B, TRPV4, A0A5F8APT4, RND3,
MYO7A

Genes annotated directly: involved in, IEA (33):
CAPZA3, VIL1, WASL, EVL, TMSB10, MAD2L2, HCLS1, BRK1, GSN, PLEC, WHAMM, SVEP1, AQP2, LOC106995404, BCAR1, TMSB15A, CGNL1, ACTN1, SH3BP1, PACSIN1, ZBED3, KPTN, FSCN2, ARHGAP12, WAS,
INPPL1, DLG1, TMSB4X, FSCN3, EMP2, AVIL, FSCN1, SETD3

Genes annotated directly: involved in, IEA; IBA (5):
- CORO7 (coronin 7)
- MYO1B (myosin IB)
- POF1B (POF1B actin binding protein)
- RHOD (ras homolog family member D)
- RHOF (ras homolog family member F, filopodia associated)

Genes annotated directly: involved in, IBA; IEA (9):
- KASH5 (KASH domain containing 5)
- ARHGEF2 (Rho/Rac guanine nucleotide exchange factor 2)
- RND1 (Rho family GTPase 1)
- ARHGAP25 (Rho GTPase activating protein 25)
- CDC42 (cell division cycle 42)
- MYO1F (myosin IF)
- CD2AP (CD2 associated protein)
- ERMN (ermin)
- RAC2 (Rac family small GTPase 2)

Further genes annotated to more specific terms (104):
GAS2, ACTR3, PROX1, DIAPH3, SHROOM1, ILK, EPS8, KCTD13, VASP, CARMIL1, ARPC1A, MICAL2, DIAPH1, SPIRE1, SWAP70, WASHC1, FLII, ARPC5L, FAM171A1, TTLL3, LUZP1, WIPF3, CALD1, VILL, DIAPH2,
TLR9, BAIAP2L1, MSRB2, ANG, LIMD2, NRAP, SRC, ARPC4, DEF6, WDR1, MICAL1, MICAL3, DPYSL3, GAS2L3, EFHD2, DSTN, CATIP, ENAH, NEBL, FAM107A, DNM2, LOC695267, ARRB1, ARPC1B, ACTR2,
GHSR, GAS2L2, IQGAP2, CNP, RFLNA, WASHC3, CAPG, ESPN, CARMIL2, CFL2, IQGAP3, ADD2, CFL1, FHDC1, PHACTR1, A0A1D5QYU5, BAIAP2, WASHC5, SPIRE2, PLS3, RHOA, JMY, ACTA1, ZYX, COBL,
BAIAP2L2, TTN, PARVA, MYL9, TNFAIP1, IQGAP1, RFLNB, TRIM27, SCIN, BLOC1S6, CUL3, TWF1, ITGB5, GAS2L1, AIF1, ACTR3B, FMN2, FMN1, CERS5, ARPC3, FLNA, ARPC5, TTC17, LCP1, AIF1L,
ESPNL, ARPC2, EZR, PLS1
